Organism: Homo sapiens
Source: KEA3, BioGRID 2021 library
Content: binding partners from BioGRID

Interacting proteins (3):
- EGFR (epidermal growth factor receptor)
- SAMHD1 (SAM and HD domain containing deoxynucleoside triphosphate triphosphohydrolase 1)
- HRAS (HRas proto-oncogene, GTPase)

Kinase: NRK (Nik related kinase)
